Bothrops neuwiedi urutu: curated Gene Ontology annotations
Source: UniProt-GOA
Evidence codes: EXP inferred from experiment

extracellular region (cellular component, GO:0005576)
- P0DUN6 (Basic phospholipase A2 homolog BnuTX-I): located in, EXP PMID:26927324
